# visceral heterotaxy 11

Organism: Homo sapiens
Source: Rat Genome Database disease ontology annotations
Evidence codes: IAGP association of genotype and phenotype

A visceral heterotaxy that is characterized by a failure to generate normal left-right visceral asymmetry during embryogenesis, which can result in heterotaxy syndrome or situs inversus totalis and that has material basis in homozygous or compound heterozygous mutation in the CFAP45 gene on chromosome 1q23.

Genes annotated directly (1):
- CFAP45 (cilia and flagella associated protein 45): IAGP from ClinVar; IAGP from OMIM; IAGP from ClinVar PMID:25741868

Identifier: DOID:0051025
Synonyms: autosomal visceral heterotaxy 11 with male infertility; HTX11; Visceral Heterotaxy 11, Autosomal
Parent terms: is a autosomal recessive disease; is a male infertility; is a Visceroatrial Heterotaxy, Autosomal Recessive
